MARCHF7 (Homo sapiens): relations recorded in MSigDB transcription factor motif sets

MARCHF7 has its expression controlled by MAZ; NR3C1; SP1; ZIC2.